autophagy
Dictyostelium discoideum, Gene Ontology annotations

The cellular catabolic process in which cells digest cellular materials, such as organelles and other macromolecular constituents, or non-self materials such as intracellular pathogens. Autophagy serves to provide essential nutrients under conditions of cellular stress; or can remodel intracellular structures during cell differentiation.

Identifier: GO:0006914
Parent terms: is a catabolic process; is a process utilizing autophagic mechanism
Child terms with annotated genes: autophagy of mitochondrion (24); macroautophagy (64); microautophagy (15); autophagy of peroxisome (9); protein targeting to vacuole involved in autophagy (1)
Aspect: biological process
Evidence codes: IEA electronic annotation; IGI genetic interaction; IMP mutant phenotype; ISS sequence or structural similarity

Genes annotated directly (17):
- ncstn (gamma-secretase subunit): acts upstream of or within, IMP PMID:30806144
- aph1 (gamma-secretase subunit Aph-1): acts upstream of or within, IMP PMID:30806144
- DDB_G0288287 (DUF1649 family protein): acts upstream of or within, IMP PMID:26246495 | involved in, IEA
- DDB_G0269162 (hypothetical protein): acts upstream of or within, IMP PMID:26246495 | involved in, IEA
- ino1 (inositol-3-phosphate synthase): acts upstream of or within, IMP PMID:26951199
- sir2D (NAD(+)-dependent deacetylase, silent information regulator protein family protein): acts upstream of or within, IMP PMID:27528044
- atg4-1 (autophagy protein 4): acts upstream of or within, ISS PMID:12626495
- atg18 (WD repeat domain phosphoinositide-interacting family protein): acts upstream of or within, ISS
- atg4-2 (autophagy protein 4): acts upstream of or within, ISS PMID:12626495
- DDB_G0270098 (PB1 domain-containing protein): acts upstream of or within, IMP PMID:41725323
- cln5 (hypothetical protein): acts upstream of or within, IMP PMID:34291044
- DDB_G0289105 (two-pore calcium channel protein 2): involved in, IMP PMID:38537110
- hd (Huntingtin family protein): acts upstream of or within, IMP PMID:41629784
- snfA (AMP-activated protein kinase alpha subunit): acts upstream of or within, IMP PMID:31680241
- psenB (peptidase A22 family protein): acts upstream of or within, IGI with psenA PMID:30806144 | involved in, IEA
- psenA (peptidase A22 family protein): acts upstream of or within, IGI with psenB PMID:30806144 | involved in, IEA
- vmp1 (TMEM49 family protein): acts upstream of or within, IMP PMID:20009561

Genes annotated directly: involved in, IEA (12):
DDB_G0272949, atg3, atg17, atg12, atg6B, atg5, DDB_G0288175, DDB_G0282057, atg9, atg6A, DDB_G0283825, DDB_G0277419

Further genes annotated to more specific terms (46):
atg1, atg10, atg7, atg8, DDB_G0271538, DDB_G0271880, DDB_G0275543, DDB_G0275861, DDB_G0278627, DDB_G0280813, DDB_G0281043, DDB_G0282215, DDB_G0282241, DDB_G0283667, DDB_G0283753, DDB_G0284133, DDB_G0284253, DDB_G0285767, DDB_G0288989, DDB_G0290491, DDB_G0291003, DDB_G0292076, DDB_G0293712, glcS, phbB,
pikE, prpf4B, rab7A, sir2A, tipC, tipD, tmem93, trappc3, ufc1, ufm1, ugpB, vps13A, vps13B, vps13D, vps13E, vps13F, vps15, vps25, vps41, wdr45l, ykt6
